Organism: Drosophila melanogaster
Source: Alliance of Genome Resources disease annotations
Evidence codes: IEA electronic annotation

Associated genes (4):
- Fum1 (Fumarase 1): implicated via orthology, IEA based on FH (Hsa), FUM1 (Sce)
- Fum2 (Fumarase 2): implicated via orthology, IEA based on FH (Hsa), FUM1 (Sce)
- Fum3 (Fumarase 3): implicated via orthology, IEA based on FH (Hsa), FUM1 (Sce)
- Fum4 (Fumarase 4): implicated via orthology, IEA based on FH (Hsa), FUM1 (Sce)

Disease: leiomyomatosis
A leiomyoma that is multiple and diffuse.
Identifier: DOID:5138
Synonyms: leiomyomatoses
Parent terms: is a leiomyoma
